Kinase: INSR (insulin receptor)
Species: Homo sapiens
Database: KEA3, PIPs library
Content: binding partners predicted by PIPs

Interacting proteins (250):
CSF1R, ASGR1, HLA-DQA1, SYNRG, IRS1, MUSK, PTK2B, CD247, JAK1, PTPN12, CSK, SRA1, IQGAP2, PRKCE, TNFRSF1A, PSMA3, SPTA1, NRAS, SOS2, BRCA2, WIPF1, PTPRF, SOS1, GRB2, OTUD7B,
IL3RA, GNAZ, NCF2, USP47, RASGRF2, PRLR, CTLA4, STAT5B, PTPRE, HSP90AB1, CDC25A, DOCK2, SHC3, KLK3, TRPM7, PDGFRA, TEK, IL10RB, IFNGR2, IFNAR1, LYN, TYRO3, TSHR, PDCD1, MST1R,
NCK2, PTPN6, STAT6, CDC25C, KDR, PRKACA, ABCF1, IGFBP7, BTK, GNAI1, DAPK1, STK38L, BCR, TEC, YWHAB, BRAF, STIP1, SNCA, STAM2, IL12RB2, PDGFRB, PTPN11, USP10, EHD4, ASB6,
VAV1, VCPIP1, EGFR, MKNK1, HCK, LRFN3, SRC, STAP2, SELE, PPP2R5A, BLNK, SYK, S100B, IKBKB, IQGAP1, RPS3, PRKD3, RIN1, GHR, MAPK7, SHC1, PRMT5, PIK3R2, GNAT1, MPL,
PIK3R1, CBL, FLT1, CDKN1B, AGTR1, ETS2, FGR, CBLB, GNA11, PRKCG, GRIN2A, TPH1, PGAM1, LCK, CRLF2, EVL, PPIA, FYN, H1-10, WAS, CAMKK1, SCN4B, LATS1, IRS4, MICALL1,
IL2RG, STAT3, HSPA8, IL2RB, CD28, BMX, TYK2, RP2, PLEKHA4, LEPR, RASA4, RASA1, TESK1, TSC2, YES1, KCNJ3, STAT1, PTPN1, EPOR, CSF2RB, TRHR, BID, SIVA1, THBS3, EPB41L3,
RARS1, HLA-DMB, ZAP70, GRB10, ERBB2, CDK11B, OSTF1, SOCS1, TUBB2A, ARHGEF1, CRIP2, GRAP, ADAM33, EHD1, MYL4, CNTN2, DAB1, CTDP1, PKMYT1, DLG1, CSNK2A1, NFKBIA, PRKCZ, RET, CDK1,
GSK3A, S100A3, PPP2CA, CCR5, CXCR4, PIKFYVE, RPS6KA1, CEBPA, MAPK1, AGTPBP1, STAT2, ANXA6, BIN1, DYRK3, CD79B, IL4R, ELMO2, MARK2, STYK1, STAM, MYO3A, CD1A, MATK, CRKL, IGF1R,
NEDD9, CHUK, CRK, ANP32B, PTPRC, JAK2, ERBB4, KIT, DUSP16, PIK3CB, DPF2, GAB1, VIL1, ABL1, SHC2, CGA, KRT18, VCP, DOK1, ITSN1, STAT5A, IRS2, PPP1R12A, ITPKA, AXL,
CDK2, SOCS3, GMFB, RAF1, GNAI3, ACTN4, SIRPA, BCAR1, GNAO1, CCR2, MAPK3, PTPN2, YWHAG, MAL2, IFNGR1, PAK4, GNAT2, COPA, ROBO1, DAB2, GNA12, INSL3, GNA14, MAP2K2, MAP4K1
